GO term: protein-cysteine S-palmitoyltransferase activity
Species: Canis lupus familiaris
Database: Gene Ontology annotations
Description: Catalysis of the transfer of a palmitoyl (systematic name, hexadecanoyl) group to a sulfur atom on the cysteine of a protein molecule, in the reaction hexadecanoyl-CoA + L-cysteinyl-[protein] = CoA + S-hexadecanoyl-L-cysteinyl-[protein].
Identifier: GO:0019706
Parent terms: is a palmitoyltransferase activity; is a protein-cysteine S-acyltransferase activity
Child terms with annotated genes: Ras palmitoyltransferase activity (1)
Aspect: molecular function
Evidence codes: IBA biological aspect of ancestor; IEA electronic annotation; ISS sequence or structural similarity

Genes annotated directly (4):
- A0A8I3PRP2: enables, IBA
- ZDHHC8 (zinc finger DHHC-type palmitoyltransferase 8): enables, IEA; ISS
- GLUL (glutamate-ammonia ligase): enables, IEA; ISS
- ZDHHC5 (zDHHC palmitoyltransferase 5): enables, IEA; ISS

Genes annotated directly: enables, IEA; IBA (15):
- A0A8I3RV54
- ZDHHC12 (zinc finger DHHC-type palmitoyltransferase 12)
- ZDHHC13 (zinc finger DHHC-type palmitoyltransferase 13)
- ZDHHC14 (zinc finger DHHC-type palmitoyltransferase 14)
- ZDHHC17 (zinc finger DHHC-type palmitoyltransferase 17)
- ZDHHC19 (zinc finger DHHC-type palmitoyltransferase 19)
- ZDHHC2 (zDHHC palmitoyltransferase 2)
- ZDHHC20 (zinc finger DHHC-type palmitoyltransferase 20)
- ZDHHC23 (zinc finger DHHC-type palmitoyltransferase 23)
- ZDHHC24 (zinc finger DHHC-type containing 24)
- ZDHHC3 (zinc finger DHHC-type palmitoyltransferase 3)
- ZDHHC4 (zinc finger DHHC-type palmitoyltransferase 4)
- ZDHHC6 (zinc finger DHHC-type palmitoyltransferase 6)
- ZDHHC7 (zinc finger DHHC-type palmitoyltransferase 7)
- ZDHHC9 (zinc finger DHHC-type palmitoyltransferase 9)

Genes annotated directly: enables, IEA (10):
A0A8I3NED1, HHAT, ZCCHC4, ZDHHC15, ZDHHC22, YKT6, ZDHHC21, ZDHHC1, ZDHHC18, ZDHHC16
